Organism: Gallus gallus
Source: Gene Ontology annotations
Aspect: biological process
Evidence codes: IEA electronic annotation

Genes annotated directly (1):
- TRPV1 (transient receptor potential cation channel subfamily V member 1): involved in, IEA

GO term: response to capsazepine
Any process that results in a change in state or activity of a cell or an organism (in terms of movement, secretion, enzyme production, gene expression, etc.) as a result of a capsazepine stimulus.
Identifier: GO:1901594
Parent terms: is a response to nitrogen compound; is a response to oxygen-containing compound
